Disease: Fetal Hypoxia
Species: Homo sapiens
Database: Rat Genome Database disease ontology annotations
Description: Deficient oxygenation of FETAL BLOOD.
Identifier: DOID:9007877
Synonyms: fetal anoxia
Parent terms: is a Fetal Diseases; is a Hypoxia
Evidence codes: ISO sequence orthology

Genes annotated directly (7):
- MMP13 (matrix metallopeptidase 13): ISO PMID:21856922
- MMP1 (matrix metallopeptidase 1): ISO PMID:21856922
- CRHR1 (corticotropin releasing hormone receptor 1): ISO PMID:19409200
- CRH (corticotropin releasing hormone): ISO PMID:19409200
- EGR1 (early growth response 1): ISO PMID:23427086
- NOS1 (nitric oxide synthase 1): ISO PMID:17310378
- CRHR2 (corticotropin releasing hormone receptor 2): ISO PMID:19409200
